PD084754
Homo sapiens, Probes & Drugs

Targets (4):
- JAK1 (Janus kinase 1): biochemical pActivity 7.0
- JAK2 (Janus kinase 2): biochemical pActivity 8.22; cellular pActivity 6.92
- JAK3 (Janus kinase 3): biochemical pActivity 6.36
- TYK2 (tyrosine kinase 2): biochemical pActivity 6.93
